Organism: Homo sapiens
Source: miEAA, miRBase Seed family mature

microRNAs (1):
hsa-miR-4650-5p

microRNA set: CAGGCCU
